ubiquinone biosynthetic process
Candidozyma auris, Gene Ontology annotations

The chemical reactions and pathways resulting in the formation of ubiquinone, a lipid-soluble electron-transporting coenzyme.

Identifier: GO:0006744
Synonyms: coenzyme Q biosynthesis; coenzyme Q biosynthetic process; ubiquinone anabolism; ubiquinone biosynthesis; ubiquinone formation; ubiquinone synthesis
Parent terms: is a ubiquinone metabolic process; is a quinone biosynthetic process
Aspect: biological process
Evidence codes: IEA electronic annotation

Genes annotated directly: acts upstream of or within, IEA (8):
- CJI97_005452
- CJI97_001983
- CJI97_004185
- CJI97_002254
- B9J08_000189
- B9J08_000836
- CJI97_001325
- CJI97_000621
